Disease: Autosomal dominant spastic paraplegia type 73
Species: Homo sapiens
Database: Orphanet rare diseases and associated genes
Description: A pure form of hereditary spastic paraplegia characterized by adult onset of crural spastic paraparesis, hyperreflexia, extensor plantar responses, proximal muscle weakness, mild muscle atrophy, decreased vibration sensation at ankles, and mild urinary dysfunction. Foot deformities have been reported to eventually occur in some patients. No abnormalities are noted on brain magnetic resonance imaging and peripheral nerve conduction velocity studies.
Identifier: ORPHA:444099
Parent terms: is a Autosomal dominant pure spastic paraplegia

Associated genes (1):
- CPT1C (carnitine palmitoyltransferase 1C): disease-causing germline mutation(s), PMID:25751282
